# PMC10251551-12885 2023 11010 MOESM4 ESM.pdf-27-ENSG00000147789 ZNF7

Organism: Homo sapiens
Source: Enrichr library Rummagene transcription factors
Set type: gene sets mined from supplementary tables of open-access papers
Resource: https://rummagene.com/

Genes (39):
AHDC1 ANTKMT APOLD1 CASTOR1 CNNM4 DCTN6 DLC1 EBPL ERI1 EXOSC3 GJA1 GLIS2 HARS2 ISOC1 KATNAL1 KBTBD7 KDM7A MAP7 MBIP MEF2D MNX1 MX1 MX2 NEMP2 PDE9A
PIK3R1 PLK3 POLD1 PTPRK RGS3 SH3PXD2B SIRPA SPRTN TTC38 TYRO3 ZCWPW1 ZNF585A ZNF585B ZNF692

Study: PMC10251551
